Relations of Homo sapiens TOM1L1 in curated interaction databases, through Pathway Commons

TOM1L1 interacts with A2M (BioGRID) [PMID 35831314]; AARS1 (BioGRID) [PMID 22863883]; ABCA1 (HPRD) [PMID 16192277]; ACTR2 (BioGRID) [PMID 22863883]; AGPAT3 (IntAct/BioGRID) [PMID 28514442, 33961781]; ALAD (BioGRID) [PMID 22863883]; AMFR (IntAct/BioGRID) [PMID 21900206]; APBA1 (HPRD) [PMID 9753324]; ARHGEF16 (BioGRID) [PMID 35831314]; ARPC1B (BioGRID) [PMID 22863883]; ARPC2 (BioGRID) [PMID 22863883]; ARPC4 (BioGRID) [PMID 22863883]; ARPC5 (BioGRID) [PMID 22863883]; BAG1 (BioGRID) [PMID 22863883]; BAIAP2 (HPRD) [PMID 14596909]; CASK (HPRD) [PMID 11742811]; CAV1 (BioGRID) [PMID 33961781]; CAV3 (IntAct/BioGRID) [PMID 28514442, 33961781]; CCDC47 (IntAct/BioGRID/HPRD) [PMID 16169070]; CELF1 (IntAct/BioGRID/HPRD) [PMID 16169070]; CFTR (IntAct) [PMID 36012204]; CLTC (IntAct/BioGRID) [PMID 16412388, 17785434, 19798056]; COPS7A (IntAct/BioGRID/HPRD) [PMID 16169070]; CRTAP (BioGRID) [PMID 22863883]; CTLA4 (BioGRID) [PMID 33961781].
TOM1L1 interacts with CTXN1 (BioGRID) [PMID 33961781]; CUEDC1 (BioGRID) [PMID 33961781]; CWF19L1 (IntAct/BioGRID/HPRD) [PMID 16169070]; DLG4 (HPRD) [PMID 10341223]; DNAJB13 (IntAct/BioGRID) [PMID 32296183]; DPP9 (BioGRID) [PMID 22863883]; EEA1 (IntAct) [PMID 19798056]; EGFR (IntAct/BioGRID) [PMID 19798056]; FAM13A (HPRD) [PMID 16169070]; FYN (BioGRID/HPRD) [PMID 11711534, 20182632]; GGA1 (BioGRID) [PMID 35831314]; GLUD2 (IntAct/BioGRID/HPRD) [PMID 16169070]; GNG13 (HPRD) [PMID 16473877]; GRB2 (IntAct/BioGRID/HPRD) [PMID 11711534, 19798056]; GRIK2 (HPRD) [PMID 12151522]; GRIN2B (HPRD) [PMID 10341223]; GSN (IntAct/BioGRID/HPRD) [PMID 16169070]; HGS (IntAct/BioGRID/HPRD) [PMID 15611048]; HNRNPH1 (IntAct/HPRD) [PMID 16169070]; HNRNPL (BioGRID) [PMID 28611215]; HNRNPU (IntAct/BioGRID) [PMID 30021884]; HSPA1A (BioGRID) [PMID 33961781]; HSPA1B (BioGRID) [PMID 33961781]; HSPA7 (BioGRID) [PMID 33961781]; HSPBP1 (BioGRID) [PMID 22863883].
TOM1L1 interacts with KCNE3 (BioGRID) [PMID 33961781]; KCNJ12 (HPRD) [PMID 14960569]; KCNJ4 (HPRD) [PMID 11742811]; LYN (IntAct/BioGRID) [PMID 32707033]; MANSC1 (IntAct/BioGRID) [PMID 28514442, 33961781]; MAP3K3 (IntAct/BioGRID) [PMID 21900206]; MAPK12 (BioGRID) [PMID 35831314]; METTL1 (BioGRID) [PMID 22863883]; MRPS7 (IntAct/BioGRID) [PMID 28514442, 33961781]; NDC80 (IntAct/BioGRID/HPRD) [PMID 16169070]; NIF3L1 (BioGRID) [PMID 22863883]; NIPA1 (BioGRID) [PMID 33961781]; NOMO1 (IntAct/BioGRID/HPRD) [PMID 16169070]; NOMO3 (HPRD) [PMID 16169070]; NRSN1 (BioGRID) [PMID 33961781]; OGT (BioGRID) [PMID 22863883]; OSGEP (BioGRID) [PMID 22863883]; P3H1 (BioGRID) [PMID 22863883]; PCDHGB4 (IntAct/BioGRID) [PMID 28514442, 33961781]; PDPN (IntAct/BioGRID/HPRD) [PMID 16169070]; PELP1 (IntAct/BioGRID) [PMID 16169070]; PHYH (IntAct/BioGRID/HPRD) [PMID 16169070]; PIK3R1 (HPRD) [PMID 11711534]; PKN1 (BioGRID) [PMID 22939629]; PPME1 (BioGRID) [PMID 22863883].
TOM1L1 interacts with PRKCD (BioGRID) [PMID 35831314]; PWP2 (IntAct/BioGRID/HPRD) [PMID 16169070]; RAB18 (IntAct/HPRD) [PMID 16169070]; RPRD1B (BioGRID) [PMID 22863883]; RPS27A (IntAct/BioGRID) [PMID 20150893]; SCRN2 (BioGRID) [PMID 35831314]; SP100 (BioGRID) [PMID 22863883]; SRC (BioGRID) [PMID 17785434]; STAT5B (BioGRID) [PMID 22863883]; SURF2 (BioGRID) [PMID 22863883]; TASOR (IntAct/HPRD) [PMID 16169070]; TLCD5 (BioGRID) [PMID 33961781]; TMED9 (BioGRID) [PMID 33961781]; TMEM174 (BioGRID) [PMID 33961781]; TMEM74 (BioGRID) [PMID 33961781]; TOLLIP (IntAct/BioGRID/HPRD) [PMID 15047686, 16412388, 20936779, 21903422, 21988832, 26899482 and 3 more]; TOM1 (IntAct) [PMID 19798056]; TP53RK (BioGRID) [PMID 22863883]; TRIM16 (HPRD) [PMID 15317815]; TRIM25 (BioGRID) [PMID 29117863]; TSG101 (IntAct/BioGRID/HPRD) [PMID 15611048, 37219487]; TUBA1B (IntAct/BioGRID) [PMID 21900206]; UBA52 (IntAct/BioGRID) [PMID 20150893]; UBB (IntAct/BioGRID) [PMID 20150893]; UBC (IntAct/BioGRID) [PMID 15047686, 20150893].
TOM1L1 interacts with UBQLN2 (BioGRID) [PMID 33277362]; UBXN4 (IntAct/BioGRID/HPRD) [PMID 16169070]; VAV2 (IntAct/BioGRID) [PMID 18654987]; VCP (IntAct/BioGRID) [PMID 21900206]; ZPR1 (BioGRID) [PMID 22863883].